Organism: Homo sapiens
Source: Rat Genome Database disease ontology annotations
Evidence codes: IAGP association of genotype and phenotype

Genes annotated directly (1):
- IRF6 (interferon regulatory factor 6): IAGP from ClinVar; IAGP from OMIM; IAGP from ClinVar PMID:10426188; 18 more

Disease: orofacial cleft 6
An orofacial cleft that has material basis in variation in an enhancer of the IRF6 gene on chromosome 1q32.
Identifier: DOID:0080593
Synonyms: OFC6
Parent terms: is a orofacial cleft; is a autosomal dominant disease
